Organism: Homo sapiens
Source: TargetScanHuman 8.0
Method: default predictions from seed matches in 3' UTRs; a lower score predicts stronger repression

Cumulative weighted context++ score -0.4 or lower (64):
- RP1-170O19.20
- TMX1 (thioredoxin related transmembrane protein 1)
- ZMYND11 (zinc finger MYND-type containing 11)
- EPC2 (enhancer of polycomb 2)
- PARD6B (par-6 family cell polarity regulator beta)
- PPP6R2 (protein phosphatase 6 regulatory subunit 2)
- ZBTB26 (zinc finger and BTB domain containing 26)
- ZNF385D (zinc finger protein 385D)
- POTEG (POTE ankyrin domain family member G)
- PPP1R15B (protein phosphatase 1 regulatory subunit 15B)
- KLHL23 (kelch like family member 23)
- ACSL6 (acyl-CoA synthetase long chain family member 6)
- ING5 (inhibitor of growth family member 5)
- VSNL1 (visinin like 1)
- NME4 (NME/NM23 nucleoside diphosphate kinase 4)
- SENP6 (SUMO specific peptidase 6)
- NRAS (NRAS proto-oncogene, GTPase)
- HOXC8 (homeobox C8)
- PANK2 (pantothenate kinase 2)
- HMGA2 (high mobility group AT-hook 2)
- SLC49A4 (solute carrier family 49 member 4)
- HAND1 (heart and neural crest derivatives expressed 1)
- LARP4 (La ribonucleoprotein 4)
- LIN28B (lin-28 RNA binding posttranscriptional regulator B)
- HOXB8 (homeobox B8)
- RCC2 (regulator of chromosome condensation 2)
- SLC9A6 (solute carrier family 9 member A6)
- DDX19A (DEAD-box helicase 19A)
- HOXB6 (homeobox B6)
- DCDC2 (doublecortin domain containing 2)
- PSMD11 (proteasome 26S subunit, non-ATPase 11)
- RXFP2 (relaxin family peptide receptor 2)
- GLTP (glycolipid transfer protein)
- NCS1 (neuronal calcium sensor 1)
- CASK (calcium/calmodulin dependent serine protein kinase)
- GATA6 (GATA binding protein 6)
- BACH1 (BTB domain and CNC homolog 1)
- HMGA1 (high mobility group AT-hook 1)
- ERI2 (ERI1 exoribonuclease family member 2)
- KCNJ2 (potassium inwardly rectifying channel subfamily J member 2)
- LRIG3 (leucine rich repeats and immunoglobulin like domains 3)
- CDKN1B (cyclin dependent kinase inhibitor 1B)
- TOX3 (TOX high mobility group box family member 3)
- DDX19B (DEAD-box helicase 19B)
- CALM1 (calmodulin 1)
- POLR3D (RNA polymerase III subunit D)
- HOXA5 (homeobox A5)
- LORICRIN (loricrin cornified envelope precursor protein)
- HOXA7 (homeobox A7)
- CREBL2 (cAMP responsive element binding protein like 2)
- PFKFB3 (6-phosphofructo-2-kinase/fructose-2,6-biphosphatase 3)
- NR6A1 (nuclear receptor subfamily 6 group A member 1)
- CCNJ (cyclin J)
- MAP3K1 (mitogen-activated protein kinase kinase kinase 1)
- PACRGL (parkin coregulated like)
- HOXB7 (homeobox B7)
- IGF2BP1 (insulin like growth factor 2 mRNA binding protein 1)
- HOXA9 (homeobox A9)
- POTEM (POTE ankyrin domain family member M)
- GPCPD1 (glycerophosphocholine phosphodiesterase 1)
- ZDHHC21 (zDHHC palmitoyltransferase 21)
- LCOR (ligand dependent nuclear receptor corepressor)
- TSPAN12 (tetraspanin 12)
- SERP1 (stress associated endoplasmic reticulum protein 1)

Score from -0.4 to -0.2 (155):
TEAD3, HABP4, MAPK1, STEAP2, LETMD1, LINC01619, FOXP2, ERLIN2, IGF2BP3, UBE2G2, DOK6, OSMR, ENTPD4, EEA1, ROCK1, RGL2, DCAF15, BIRC6, OTX1, COL1A2, NXPE3, TMOD2, RTL8C, DIP2A, CTDSP2,
NRXN1, MIEF1, PRDM5, KLHDC8B, RGS17, SOCS4, RASSF3, BCAT1, TGFBR3, BLOC1S6, MAGT1, PPP1R16B, ARHGAP28, HOXB1, ZNF516, PAX7, KCTD21, FRMD4B, TMEM143, XKR4, SNAP91, AURKB, OCEL1, LRIG2, CCDC39,
DIAPH2, GTF2A1, LRRC17, YOD1, POTEE, NEMP1, SLC30A6, CBFA2T3, GCNT4, EBF1, ZNF652, ARHGEF38, PEG10, DERL2, GRPEL2, RDX, TBPL1, ZCCHC3, SLF2, STOX2, LRRC4B, COL14A1, CDC34, CHRD, PLEKHA8,
CDYL, CPD, MBNL2, GAN, ELAVL4, RAVER2, OPCML, PTPRG, SOCS2, SUDS3, IQCJ-SCHIP1, EPHA7, ZNF395, ABCB9, SMAD6, FAM222B, KCNQ5, SPINDOC, ZNF710, PIGU, BNC2, RSPO2, CDIN1, SEPTIN7, SLC2A12,
LRP1B, GAS7, CDC25A, FLRT1, PRUNE2, UHRF2, PRLR, NAP1L1, RUFY3, YIPF6, EEIG2, EPS15, TSPAN18, MAP4K3, SCHIP1, PALD1, SYT9, SSR1, POLR2D, ERG, PAPOLG, FNIP1, MARS2, SPTSSA, COL24A1,
ARFGEF1, RTL8A, SDCBP, HOOK1, ZNF804B, AQP4, NDUFC2-KCTD14, GPR156, MARCHF7, ICOS, NECTIN3, LIN28A, ANKRD49, EEF2K, RIOK3, ACER2, GALC, XKRX, EXOC5, COL1A1, TMEM245, PLPP6, PBX3, ABL1, PBX1,
SUV39H1, ELF4, TRERF1, SOX12, CALM3

Score weaker than -0.2, or not scored (155):
MANEAL OTUD6B SNX16 CDC73 NHS SLC25A22 CCM2L NUP155 CEP350 ABL2 RANBP10 MGAT4A NRK MRRF CCND2 RAD9B AAK1 USP15 TMEM121B YY1 NEDD4L SLC31A1 SAP30L TAOK1 UCKL1
SPRED1 GYG2 KATNBL1 NOP9 RANBP2 MAPK8 FGF14 PDGFRA ACTR10 FRMD5 HLF ZNF248 RALBP1 PHF20 SNTB2 ADCY9 B3GNT7 MSI2 MRS2 SOX11 ERGIC2 EXOC8 MED28 AZI2 HDX
FAM110B CDV3 ELK4 RASGRP1 SMARCC1 ZNF200 IGF1 USP31 RPGRIP1L IBSP DYRK2 IGDCC4 GNPTG QTMAN ZNF462 BRAP VCF1 FRRS1L KCNC2 RPS15 LRRTM3 EYA4 E2F7 SRD5A3 SORCS1
DOCK3 ARHGEF15 FAM241A CDC20B CPEB3 PLPPR5 TSC1 KCNJ13 RBPJ LONRF3 ZBTB10 AJAP1 NR2C2 WDR37 BEND4 CCDC47 WIPF2 TRANK1 KMT2E TTL SALL3 CDK8 KMT5A MOGS SMCR8
MTMR3 KCNV1 CLCN5 PARP8 FAM53C COL3A1 ZG16 PSENEN NEURL1B ARHGAP20 LTN1 ABI2 BACE2 GSPT1 ZNF507 PRICKLE1 SCRT2 PCYT1B FBXO45 PCDH19 ZNF281 MTRES1 LCORL NOL4L FAXC
SFMBT1 ATP8B4 RP11-766F14.2 ZBTB39 KLHL15 TAFA5 ZNF689 RICTOR PPL CPM APBA1 RAD23B KDM5A MTCL1 NKAPD1 SLC8A2 HDAC9 ZNF354B SMURF1 SYNCRIP SEMA3A PLEKHA3 RSBN1L HIP1 C1GALT1
GPC4 RAP1GAP2 CELF2 EIF2S2 HP1BP3

microRNA family: miR-196-5p (seed AGGUAGU)
Members: hsa-miR-196a-5p UAGGUAGUUUCAUGUUGUUGGG; hsa-miR-196b-5p UAGGUAGUUUCCUGUUGUUGGG
